Organism: Homo sapiens
Source: Enrichr library Virus-Host PPI P-HIPSTer 2020
Set type: human proteins that interact, or are predicted to interact, with a virus or viral protein
Resource: http://phipster.org/

Genes (20):
- CSNK2A1 (casein kinase 2 alpha 1)
- YWHAQ (tyrosine 3-monooxygenase/tryptophan 5-monooxygenase activation protein theta)
- YWHAE (tyrosine 3-monooxygenase/tryptophan 5-monooxygenase activation protein epsilon)
- SFN (stratifin)
- STAT3 (signal transducer and activator of transcription 3)
- YWHAH (tyrosine 3-monooxygenase/tryptophan 5-monooxygenase activation protein eta)
- BRCA1 (BRCA1 DNA repair associated)
- CDK2 (cyclin dependent kinase 2)
- SUMO1 (small ubiquitin like modifier 1)
- YWHAG (tyrosine 3-monooxygenase/tryptophan 5-monooxygenase activation protein gamma)
- PHKG2 (phosphorylase kinase catalytic subunit gamma 2)
- FN1 (fibronectin 1)
- VCAM1 (vascular cell adhesion molecule 1)
- SRC (SRC proto-oncogene, non-receptor tyrosine kinase)
- GRB2 (growth factor receptor bound protein 2)
- CBX5 (chromobox 5)
- YWHAZ (tyrosine 3-monooxygenase/tryptophan 5-monooxygenase activation protein zeta)
- ATM (ATM serine/threonine kinase)
- STAT1 (signal transducer and activator of transcription 1)
- YWHAB (tyrosine 3-monooxygenase/tryptophan 5-monooxygenase activation protein beta)

Gene set: GB virus C (Pegivirus C, HPgV) putative NS5A protein
